# norepinephrine:sodium symporter activity

Organism: Canis lupus familiaris
Source: Gene Ontology annotations
Aspect: molecular function
Evidence codes: IEA electronic annotation

Enables the transfer of a solute or solutes from one side of a membrane to the other according to the reaction: norepinephrine(out) + Na+(out) + Cl-(out) = norepinephrine(in) + Na+(in) + Cl-(in).

Genes annotated directly (1):
- SLC6A2 (solute carrier family 6 member 2): enables, IEA

Identifier: GO:0005334
Synonyms: levarterenol transporter activity; noradrenaline transporter activity; norepinephrine transmembrane transporter activity; norepinephrine:sodium:chloride symporter activity; sodium/norepinephrine symporter activity
Parent terms: is a monoamine transmembrane transporter activity; is a sodium:chloride symporter activity
